# normal growth on cumene hydroperoxide

Organism: Schizosaccharomyces pombe
Source: PomBase single-locus phenotype annotations

A phenotype in which vegetative cell population growth is normal (i.e. indistinguishable from wild type) in a medium containing cumene hydroperoxide.

Genes whose perturbation gives this phenotype (2):
- sod1 (superoxide dismutase Sod1): sod1delta (deletion, cell growth assay) PMID:16428309
- trx2 (thioredoxin Trx2): trx2delta (deletion, cell growth assay) PMID:18758731

Identifier: FYPO:0002690
Synonyms: normal cell population growth in presence of cumene hydroperoxide; normal cell population growth on cumene hydroperoxide; normal vegetative cell population growth on cumene hydroperoxide
Parent terms: is a normal vegetative cell population growth
